Organism: Homo sapiens
Source: Harmonizome dataset DrugBank Drug Targets
Set type: drug
Association: protein-drug associations by manual literature curation
Measurement: association by literature curation

Genes (2):
- AOX1 (aldehyde oxidase 1)
- CYP3A4 (cytochrome P450 family 3 subfamily A member 4)

Gene set: Famciclovir
2-Amino-9H-purine in which the hydrogen at position 9 is substituted by a 4-acetoxy-3-(acetoxymethyl)but-1-yl group. A prodrug of the antiviral penciclovir, it is used for the treatment of acute herpes zoster (shingles), for the treatment or suppression of recurrent genital herpes in immunocompetent patients and for the treatment of recurrent mucocutaneous herpes simplex infections in HIV infected patients. (Chemical Entities of Biological Interest Ontology, CHEBI_4974)
Link: http://www.drugbank.ca/drugs/DB00426
